GIMAP1
Homo sapiens, Harmonizome dataset Pathway Commons Protein-Protein Interactions

GTPase, IMAP family member 1. This gene encodes a protein belonging to the GTP-binding superfamily and to the immuno-associated nucleotide (IAN) subfamily of nucleotide-binding proteins. In humans, the IAN subfamily genes are located in a cluster at 7q36.1. This gene is thought to be involved in the differentiation of T helper (Th) cells of the Th1 lineage, and the related mouse gene has been shown to be critical for the development of mature B and T lymphocytes. Read-through transcription exists between this gene and the downstream GIMAP5 (GTPase, IMAP family member 5) gene. [provided by RefSeq, Dec 2010] (NCBI Entrez Gene Database, 170575)

Link: http://www.ncbi.nlm.nih.gov/gene/170575
Set type: interacting protein
Association: protein-protein associations from low-throughput or high-throughput protein-protein interaction data
Measurement: association by data aggregation

Genes (1):
UBC
